Organism: Rattus norvegicus
Source: Gene Ontology annotations
Aspect: molecular function
Evidence codes: IBA biological aspect of ancestor; ISO sequence orthology

Genes annotated directly (2):
- Gpr173 (G-protein coupled receptor 173): enables, IBA; ISO
- Gnrhr: enables, IBA; ISO

GO term: gonadotropin-releasing hormone receptor activity
Combining with gonadotropin-releasing hormone to initiate a change in cell activity. Gonadotropin-releasing hormone (GnRH) is a peptide hormone responsible for the release of follicle-stimulating hormone (FSH) and luteinizing hormone (LH) from the anterior pituitary. GnRH is synthesized and released by the hypothalamus.
Identifier: GO:0004968
Synonyms: GnRH receptor activity; gonadotrophin-releasing hormone receptor activity
Parent terms: is a G protein-coupled receptor activity; is a protein-hormone receptor activity
